Organism: Pseudomonas aeruginosa PAO1
Source: Gene Ontology annotations
Aspect: biological process
Evidence codes: IEA electronic annotation

Complexes and other annotated entities (2):
- PAO1 signal recognition particle RNA: involved in, IEA
- PAO1 Bacterial small signal recognition particle RNA: involved in, IEA

GO term: SRP-dependent cotranslational protein targeting to membrane, signal sequence recognition
The process in which SRP binds to the signal peptide in a nascent protein, causing protein elongation to pause, during cotranslational membrane targeting.
Identifier: GO:0006617
Synonyms: signal sequence recognition during SRP-dependent cotranslational protein targeting to membrane; SRP-dependent cotranslational membrane targeting, signal sequence recognition; SRP-dependent cotranslational protein-membrane targeting, signal sequence recognition
Parent terms: is a protein-containing complex assembly; part of SRP-dependent cotranslational protein targeting to membrane
